MP:0000188 abnormal circulating glucose level
Mus musculus, Enrichr library MGI Mammalian Phenotype 2017

Set type: genes associated with a phenotype

Genes (24):
- Tlr4 (toll-like receptor 4)
- Dnajb9 (DnaJ heat shock protein family (Hsp40) member B9)
- Ciita (class II transactivator)
- Klb (klotho beta)
- Lep (leptin)
- Slc5a1 (solute carrier family 5 (sodium/glucose cotransporter), member 1)
- Pde10a (phosphodiesterase 10A)
- Oprm1 (opioid receptor, mu 1)
- Ppara (peroxisome proliferator activated receptor alpha)
- Bad (BCL2-associated agonist of cell death)
- Lepr (leptin receptor)
- Nos3 (nitric oxide synthase 3, endothelial cell)
- Csf2 (colony stimulating factor 2 (granulocyte-macrophage))
- Rtn2 (reticulon 2 (Z-band associated protein))
- Pla2g1b (phospholipase A2, group IB, pancreas)
- Slc43a2 (solute carrier family 43, member 2)
- Crh (corticotropin releasing hormone)
- Cidea (cell death-inducing DNA fragmentation factor, alpha subunit-like effector A)
- Stat4 (signal transducer and activator of transcription 4)
- Tlr2 (toll-like receptor 2)
- Slc5a2 (solute carrier family 5 (sodium/glucose cotransporter), member 2)
- Irs2 (insulin receptor substrate 2)
- Nos2 (nitric oxide synthase 2, inducible)
- Sgms2 (sphingomyelin synthase 2)
